Drug targets in DrugBank (Homo sapiens), target genes, then the drug

PLA2G2E, KYAT1, SKP1: Indoleacetic acid
PLA2G2E: Indolepropionic acid
PLA2G2E, PTGS2, ALOX5: Licofelone
PLA2G2E, PLA2G1B, PLA2G2A: N-Tridecanoic Acid
PLA2G2E, PLA2G1B: P-Anisic Acid
PLA2G4A: Arachidonyltrifluoromethane
PLA2G4A, PLA2G1B: Darapladib
PLA2G4A, PGR, NR3C1, NR3C2: Fluticasone
PLA2G4A, PGR, NR3C1, NR3C2: Fluticasone propionate
PLA2G4A, CLCNKA, UGT1A9, PTGS2, PTGS1, PLA2G1B: Niflumic acid
PLA2G4A, PLCL1, PLA2G6, PLA2G1B: Quinacrine
PLAT: 5-(DIMETHYLAMINO)-2-NAPHTHALENESULFONIC ACID
PLAT: VT-111
PLAU: (2R)-1-(2,6-dimethylphenoxy)propan-2-amine
PLAU: 1-[4-(2-oxo-2-phenylethyl)phenyl]guanidine
PLAU, PRSS1: 2-(2-Hydroxy-5-Methoxy-Phenyl)-1h-Benzoimidazole-5-Carboxamidine
PLAU: 2-Amino-1H-benzimidazol-5-ol
PLAU: 4-(2-AMINOETHOXY)-3,5-DICHLORO-N-[3-(1-METHYLETHOXY)PHENYL]BENZAMIDE
PLAU: 4-(2-aminoethoxy)-N-(2,5-diethoxyphenyl)-3,5-dimethylbenzamide
PLAU: 4-(2-aminoethoxy)-N-(3-chloro-2-ethoxy-5-piperidin-1-ylphenyl)-3,5-dimethylbenzamide
PLAU: 4-(2-aminoethoxy)-N-(3-chloro-5-piperidin-1-ylphenyl)-3,5-dimethylbenzamide
PLAU: 6-(N-Phenylcarbamyl)-2-Naphthalenecarboxamidine
PLAU: 6-FLUORO-2-[2-HYDROXY-3-(2-METHYL-CYCLOHEXYLOXY)-PHENYL]-1H-INDOLE-5-CARBOXAMIDINE
PLAU: 6-[(Z)-AMINO(IMINO)METHYL]-N-[3-(CYCLOPENTYLOXY)PHENYL]-2-NAPHTHAMIDE
PLAU: 6-[(Z)-Amino(Imino)Methyl]-N-[4-(Aminomethyl)Phenyl]-4-(Pyrimidin-2-Ylamino)-2-Naphthamide
PLAU: 6-[N-(1-Isopropyl-1,2,3,4-Tetrahydro-7-Isoquinolinyl)Carbamyl]-2-Naphthalenecarboxamidine
PLAU: 6-[N-(1-Isopropyl-3,4-Dihydro-7-Isoquinolinyl)Carbamyl]-2-Naphthalenecarboxamidine
PLAU: 6-[N-(4-(Aminomethyl)Phenyl)Carbamyl]-2-Naphthalenecarboxamidine
PLAU: 6-[N-(4-Ethyl-1,2,3,4-Tetrahydro-6-Isoquinolinyl)Carbamyl]-2-Naphthalenecarboxamidine
PLAU, PRSS1: 6-fluoro-2-(2-hydroxy-3-isobutoxy-phenyl)-1H-benzoimidazole-5-carboxamidine
PLAU: 7-Methoxy-8-[1-(Methylsulfonyl)-1h-Pyrazol-4-Yl]Naphthalene-2-Carboximidamide
PLAU: 8-(Pyrimidin-2-Ylamino)Naphthalene-2-Carboximidamide
PLAU, ST14, KLK1, CSNK2A1, ECI1, PRSS3, PRSS2, ATOX1, PRSS1, KLK6: Benzamidine
PLAU, PRSS1: CRA_10655
PLAU, SERPINE1: Fibrinolysin
PLAU: N-(1-adamantyl)-N'-(4-guanidinobenzyl)urea
PLAU: N-(4-CARBAMIMIDOYL-3-CHORO-PHENYL)-2-HYDROXY-3-IODO-5-METHYL-BENZAMIDE
PLAU: N-3-OXO-DODECANOYL-L-HOMOSERINE LACTONE
PLAU, PRSS1: Thieno[2,3-B]Pyridine-2-Carboxamidine
PLAU: Trans-6-(2-Phenylcyclopropyl)-Naphthalene-2-Carboxamidine
